Organism: Canis lupus familiaris
Source: Gene Ontology annotations
Aspect: molecular function
Evidence codes: IBA biological aspect of ancestor; IEA electronic annotation

Genes annotated directly (1):
- IDNK: enables, IEA; IBA

GO term: gluconokinase activity
Catalysis of the reaction: D-gluconate + ATP = 6-phospho-D-gluconate + ADP + 2 H+.
Identifier: GO:0046316
Parent terms: is a kinase activity; is a phosphotransferase activity, alcohol group as acceptor
